Organism: Mus musculus
Source: Enrichr library MGI Mammalian Phenotype Level 4 2024
Set type: genes associated with a phenotype
Resource: http://www.informatics.jax.org/

Genes (107):
Dst, Fa2h, Otc, Sptbn1, Ctnnb1, Krt17, Recql4, Shh, Aqp2, Tmem79, Nsdhl, Nfkbiz, Psmb10, Ctse, Egfr, St14, Grhl1, Dgat1, Rps9, Scd1, Hoxc13, Cd44, Cchcr1, Kl, Tmprss6,
C8ORF44-SGK3, Scarf1, THUMPD3-AS1, Zfp462, Dsg3, Sufu, Vdr, Kit, Orai1, Zmpste24, Ass1, Dsg4, Sox18, Zdhhc13, Rassf9, Gsdma, Nsun2, Plcd1, Twist2, Ids, Rag2, Cux1, Traf6, Jak1, Cdsn,
Rxra, Lrrk2, Ahr, Msx2, Tnf, Lmna, Slc30a4, Foxp3, Efemp2, Ldlr, Barx2, Prkn, Lef1, Cnr2, Ndufs4, Rgn, Sharpin, Itgb6, Polg, Porcn, Zfp36, Slitrk5, Relb, Aifm1, Cers4,
Pkp3, Far2, Gk5, Apoe, Ebp, Hells, Ppp2r5a, Hr, Aars1, Btd, Acp2, TP63, Rhbdf2, Alx4, Scg5, Tal1, Vldlr, Krt71, Gata3, Lrig1, Ercc2, Ctsl, Pts, Sox21, Dsc1,
Acer1, Ptch2, Timm23, Diaph1, Fhit, Ksr1, Itgb2

Gene list: Alopecia MP:0000414
